Bacillus phage phi29: curated Gene Ontology annotations
Source: UniProt-GOA
Evidence codes: EXP inferred from experiment; IDA direct assay; IMP mutant phenotype; IPI physical interaction; ISS sequence or structural similarity

T=3 icosahedral viral capsid (cellular component, GO:0039617)
- 8 (Major capsid protein): part of, IDA PMID:11562162; located in, IDA PMID:17098197

host cell membrane (cellular component, GO:0033644)
- 1 (DNA replication protein 1): located in, IDA PMID:12904294; located in, EXP PMID:11032825
- 16.7 (DNA replication protein 16.7): located in, IDA PMID:11169113

host cell nucleus (cellular component, GO:0042025)
- 3 (Primer terminal protein): located in, EXP PMID:23091024

host cell plasma membrane (cellular component, GO:0020002)
- 14 (Antiholin): located in, ISS
- 16.7: located in, EXP PMID:11169113

transcription repressor complex (cellular component, GO:0017053)
- 6 (Histone-like protein p6): part of, IDA PMID:12426390; part of, IMP PMID:12426390

viral capsid, fiber (cellular component, GO:0098022)
- 8.5 (Capsid fiber protein): located in, IDA PMID:409854

viral portal complex (cellular component, GO:0046798)
- 10 (Portal protein): part of, IDA PMID:10801350

viral procapsid (cellular component, GO:0046729)
- 8: part of, IDA PMID:22225806
- 10: part of, IDA PMID:22225806
- 8.5: part of, IDA PMID:22225806

viral scaffold (cellular component, GO:0046806)
- 7 (Capsid assembly scaffolding protein): part of, IDA PMID:17198713

viral terminase complex (cellular component, GO:0043493)
- 3: part of, IDA PMID:18674782

virus tail (cellular component, GO:0098015)
- 9 (Tail knob protein gp9): located in, IDA PMID:18606992

virus tail, tip (cellular component, GO:0098023)
- 13 (Morphogenesis protein 1): located in, IDA PMID:18394643

virus tail, tube (cellular component, GO:0098026)
- 11 (Proximal tail tube connector protein): located in, IDA PMID:6096227

DNA-templated transcription (biological process, GO:0006351)
- 6: involved in, IMP PMID:12426390

biological process involved in interaction with host (biological process, GO:0051701)
- 0.8 (Protein p56): involved in, IPI with UniProtKB:P39615 in interaction with taxon 1423 PMID:17698500

regulation of DNA-templated transcription (biological process, GO:0006355)
- 4 (Late genes activator p4): involved in, IDA PMID:8617213

regulation of viral transcription (biological process, GO:0046782)
- 6: involved in, IDA PMID:11384991

viral DNA genome packaging (biological process, GO:0019073)
- 3: involved in, IDA PMID:18674782
- 16 (DNA packaging protein): involved in, IDA PMID:18674782
- 10: involved in, IDA PMID:15886394

viral DNA genome replication (biological process, GO:0039693)
- 3: involved in, IDA PMID:6813861
- 5 (Single-stranded DNA-binding protein): involved in, IDA PMID:1899235
- 17 (DNA replication protein 17): involved in, IDA PMID:9858710
- 6: involved in, IDA PMID:15118076
- 1: involved in, IDA PMID:11032825
- 16.7: involved in, IDA PMID:11169113
- 2 (DNA polymerase): involved in, IDA PMID:3863101

viral release from host cell by cytolysis (biological process, GO:0044659)
- 14: involved in, IDA PMID:8432697

virion assembly (biological process, GO:0019068)
- 7: involved in, IDA PMID:17198713

virion attachment to host cell (biological process, GO:0019062)
- 12 (Pre-neck appendage protein): involved in, IDA PMID:7241648

virus tail fiber assembly (biological process, GO:0098004)
- 13: involved in, IDA PMID:18394643

ATP hydrolysis activity (molecular function, GO:0016887)
- 16: enables, IDA PMID:23706809

DNA binding (molecular function, GO:0003677)
- 5: enables, IDA PMID:2499869
- 6: enables, IDA PMID:2111580
- 4: enables, IDA PMID:2107318

DNA polymerase activity (molecular function, GO:0034061)
- 2: enables, EXP PMID:3863101

DNA-binding transcription repressor activity (molecular function, GO:0001217)
- 6: enables, IMP PMID:12426390

RNA binding (molecular function, GO:0003723)
- 16: enables, IDA PMID:18674782

identical protein binding (molecular function, GO:0042802)
- 8.5: enables, IPI with UniProtKB:B3VMP4 PMID:21383126

lysozyme activity (molecular function, GO:0003796)
- 15 (Endolysin): enables, IMP PMID:3469652
